# BIMU-1

Organism: Homo sapiens
Source: Probes & Drugs

Targets (5):
- HTR3A (5-hydroxytryptamine receptor 3A): biochemical pActivity 9.0
- HTR3B (5-hydroxytryptamine receptor 3B): biochemical pActivity 8.4
- HTR4 (5-hydroxytryptamine receptor 4): biochemical pActivity 7.89
- HTR7 (5-hydroxytryptamine receptor 7): biochemical pActivity 6.0
- SIGMAR1 (sigma receptor chaperone 1): biochemical pActivity 5.2
